Organism: Mus musculus
Source: miEAA, GO Annotations indirect mature

microRNAs (12):
mmu-miR-466d-3p, mmu-miR-466f-3p, mmu-miR-1b-5p, mmu-miR-324-3p, mmu-miR-467f, mmu-miR-466c-3p, mmu-miR-466e-3p, mmu-miR-466p-3p, mmu-miR-467g, mmu-miR-297b-3p, mmu-miR-466b-3p, mmu-miR-466a-3p

microRNA set: positive regulation of gene expression via CpG island demethylation (GO:0044029)
